Gene set: Fibromatosis, Aggressive
Species: Homo sapiens
Database: Harmonizome dataset DisGeNET Gene-Disease Associations
Link: https://www.disgenet.org/browser/0/1/0/C0079218
Set type: disease
Association: gene-disease associations curated from genetic association studies
Measurement: genetic association by data aggregation from genome-wide association and other genetic association studies

Genes (81):
- AKT1 (AKT serine/threonine kinase 1)
- ANO1 (anoctamin 1)
- APC (APC regulator of Wnt signaling pathway)
- AR (androgen receptor)
- ARR3 (arrestin 3)
- AXIN2 (axin 2)
- BAMBI (BMP and activin membrane bound inhibitor)
- BCL2 (BCL2 apoptosis regulator)
- BCL6 (BCL6 transcription repressor)
- BIRC3 (baculoviral IAP repeat containing 3)
- BMPR1A (bone morphogenetic protein receptor type 1A)
- BRAF (B-Raf proto-oncogene, serine/threonine kinase)
- CASR (calcium sensing receptor)
- CCN2 (cellular communication network factor 2)
- CCN4 (cellular communication network factor 4)
- CCND1 (cyclin D1)
- CD274 (CD274 molecule)
- COL18A1 (collagen type XVIII alpha 1 chain)
- CSF1 (colony stimulating factor 1)
- CTNNA1 (catenin alpha 1)
- CTNNA3 (catenin alpha 3)
- CTNNB1 (catenin beta 1)
- CTNNBIP1 (catenin beta interacting protein 1)
- CXADR (CXADR cell adhesion molecule)
- ELN (elastin)
- EPHA4 (EPH receptor A4)
- EPHB3 (EPH receptor B3)
- ESR1 (estrogen receptor 1)
- ESR2 (estrogen receptor 2)
- EYA2 (EYA transcriptional coactivator and phosphatase 2)
- FAP (fibroblast activation protein alpha)
- GNAZ (G protein subunit alpha z)
- GREM1 (gremlin 1, DAN family BMP antagonist)
- INTS13 (integrator complex subunit 13)
- KDR (kinase insert domain receptor)
- KIT (KIT proto-oncogene, receptor tyrosine kinase)
- LEF1 (lymphoid enhancer binding factor 1)
- LYN (LYN proto-oncogene, Src family tyrosine kinase)
- MCM2 (minichromosome maintenance complex component 2)
- MCM5 (minichromosome maintenance complex component 5)
- MDK (midkine)
- MITF (melanocyte inducing transcription factor)
- MMP7 (matrix metallopeptidase 7)
- MSC (musculin)
- MT-CO2 (mitochondrially encoded cytochrome c oxidase II)
- NR1I3 (nuclear receptor subfamily 1 group I member 3)
- OAS1 (2'-5'-oligoadenylate synthetase 1)
- PCNA (proliferating cell nuclear antigen)
- PDGFA (platelet derived growth factor subunit A)
- PDGFB (platelet derived growth factor subunit B)
- PDGFRB (platelet derived growth factor receptor beta)
- PECAM1 (platelet and endothelial cell adhesion molecule 1)
- PITX2 (paired like homeodomain 2)
- POSTN (periostin)
- PRKAR1A (protein kinase cAMP-dependent type I regulatory subunit alpha)
- PTGS2 (prostaglandin-endoperoxide synthase 2)
- PTPRF (protein tyrosine phosphatase receptor type F)
- REEP5 (receptor accessory protein 5)
- RET (ret proto-oncogene)
- ROR2 (ROR family WNT receptor 2)
- S100A4 (S100 calcium binding protein A4)
- SAMD9 (sterile alpha motif domain containing 9)
- SERPINE1 (serpin family E member 1)
- SOAT1 (sterol O-acyltransferase 1)
- SPG7 (SPG7 matrix AAA peptidase subunit, paraplegin)
- STAT6 (signal transducer and activator of transcription 6)
- SYK (spleen associated tyrosine kinase)
- TCF20 (transcription factor 20)
- TCF3 (transcription factor 3)
- TCF7L1 (transcription factor 7 like 1)
- TFE3 (transcription factor binding to IGHM enhancer 3)
- TG (thyroglobulin)
- TGFB1 (transforming growth factor beta 1)
- TNF (tumor necrosis factor)
- TP53 (tumor protein p53)
- TRIM13 (tripartite motif containing 13)
- TWIST1 (twist family bHLH transcription factor 1)
- VEGFA (vascular endothelial growth factor A)
- WT1 (WT1 transcription factor)
- ZIC1 (Zic family zinc finger 1)
- ZIC4 (Zic family zinc finger 4)
